Relations of Homo sapiens TUT7 in curated interaction databases, through Pathway Commons

TUT7 interacts with ABT1 (BioGRID) [PMID 33961781]; ADARB1 (BioGRID) [PMID 33961781]; ANOS1 (BioGRID) [PMID 33961781]; APOBEC3C (BioGRID) [PMID 33961781]; APP (BioGRID) [PMID 21832049]; ATG16L1 (BioGRID) [PMID 30196744]; ATL3 (IntAct/BioGRID) [PMID 26496610]; CAPRIN1 (BioGRID) [PMID 29395067]; CBX6 (BioGRID) [PMID 33961781]; CCDC137 (BioGRID) [PMID 33961781]; CCDC59 (IntAct/BioGRID) [PMID 28514442, 33961781]; CCNB1 (BioGRID) [PMID 33961781]; CDX1 (IntAct/BioGRID) [PMID 28514442, 33961781]; CRYAA (IntAct) [PMID 32814053]; CUL7 (BioGRID) [PMID 31343991]; DCAF4 (BioGRID) [PMID 37689310]; DDX21 (BioGRID) [PMID 33961781]; DDX3X (BioGRID) [PMID 29395067]; DDX55 (BioGRID) [PMID 33961781]; DGCR8 (BioGRID) [PMID 33961781]; DIAPH1 (IntAct/BioGRID) [PMID 26496610]; DYNC1LI2 (BioGRID) [PMID 28718761]; EIF6 (BioGRID) [PMID 34079125]; FBL (BioGRID) [PMID 34079125]; FGF3 (BioGRID) [PMID 33961781].
TUT7 interacts with GFAP (IntAct) [PMID 32814053]; GIPC1 (IntAct) [PMID 32814053]; GRN (IntAct) [PMID 32814053]; H1-2 (BioGRID) [PMID 33961781]; H1-4 (BioGRID) [PMID 33961781]; H2AB2 (BioGRID) [PMID 33961781]; H2AB3 (BioGRID) [PMID 33961781]; HDLBP (BioGRID) [PMID 36244648]; HSPB1 (IntAct) [PMID 32814053]; IGF2BP1 (BioGRID) [PMID 29395067]; JPH3 (IntAct) [PMID 32814053]; KDR (IntAct/BioGRID) [PMID 26496610]; KIF14 (BioGRID) [PMID 31586073]; KIF1B (IntAct) [PMID 32814053]; KIF23 (BioGRID) [PMID 31586073]; KLK6 (IntAct) [PMID 32814053]; LIN28A (BioGRID) [PMID 33961781]; LIN28B (BioGRID) [PMID 33961781]; LMBR1L (BioGRID) [PMID 31073040]; LMNA (IntAct) [PMID 32814053]; LRRC31 (BioGRID) [PMID 33005030]; MAGEB2 (BioGRID) [PMID 33961781]; MAPRE3 (BioGRID) [PMID 34079125]; MIR138-2 (BioGRID) [PMID 28431233]; MIR25 (BioGRID) [PMID 28431233].
TUT7 interacts with MIRLET7A1 (BioGRID) [PMID 28431233]; MIRLET7A2 (BioGRID) [PMID 28431233]; MIRLET7B (BioGRID) [PMID 28431233]; MIRLET7C (BioGRID) [PMID 28431233]; MIRLET7D (BioGRID) [PMID 28431233]; MIRLET7E (BioGRID) [PMID 28431233]; MIRLET7F1 (BioGRID) [PMID 28431233]; MIRLET7F2 (BioGRID) [PMID 28431233]; MIRLET7G (BioGRID) [PMID 28431233]; MIRLET7I (BioGRID) [PMID 28431233]; MKNK2 (IntAct/BioGRID) [PMID 26496610]; MKRN2 (BioGRID) [PMID 29395067]; MOV10 (BioGRID) [PMID 29395067]; MYC (BioGRID) [PMID 29467282]; MYCN (BioGRID) [PMID 35013218]; NDUFV2 (IntAct) [PMID 32814053]; NEFL (IntAct) [PMID 32814053]; NF2 (IntAct) [PMID 32814053]; NOP2 (BioGRID) [PMID 33961781]; OASL (BioGRID) [PMID 33961781]; OBSL1 (BioGRID) [PMID 31343991]; OPTN (IntAct) [PMID 32814053]; PCDH7 (IntAct/BioGRID) [PMID 26496610]; PCIF1 (IntAct/BioGRID) [PMID 26496610]; PECAM1 (IntAct) [PMID 32814053].
TUT7 interacts with PLEKHA4 (BioGRID) [PMID 31091453]; PLK1 (IntAct/BioGRID) [PMID 26496610]; POLK (IntAct/BioGRID) [PMID 26496610]; PRKRA (BioGRID) [PMID 33961781]; PRPS1 (IntAct) [PMID 32814053]; PURG (BioGRID) [PMID 33961781]; QSOX2 (IntAct/BioGRID) [PMID 26496610]; RAF1 (IntAct/BioGRID) [PMID 36244648, 37045861]; RMDN3 (BioGRID) [PMID 32877691]; RPL10A (BioGRID) [PMID 33961781]; RPL13 (BioGRID) [PMID 33961781]; RPL13A (BioGRID) [PMID 33961781]; RPL15 (BioGRID) [PMID 33961781]; RPL18A (IntAct/BioGRID) [PMID 28514442, 33961781]; RPL26L1 (BioGRID) [PMID 33961781]; RPL28 (BioGRID) [PMID 33961781]; RPL3 (BioGRID) [PMID 33961781]; RPL31 (BioGRID) [PMID 33961781]; RPL36 (BioGRID) [PMID 33961781]; RPL4 (BioGRID) [PMID 33961781]; RPL6 (BioGRID) [PMID 33961781]; RPL7L1 (BioGRID) [PMID 33961781]; RPS10 (BioGRID) [PMID 33961781]; RPS13 (BioGRID) [PMID 33961781]; RPS16 (BioGRID) [PMID 33961781].
TUT7 interacts with RPS3 (BioGRID) [PMID 33961781]; RRP8 (IntAct/BioGRID) [PMID 28514442, 33961781]; SERBP1 (BioGRID) [PMID 34079125]; SIRT6 (BioGRID) [PMID 34244565]; SIRT7 (BioGRID) [PMID 22586326]; SLBP (BioGRID) [PMID 27773672]; SLC51A (BioGRID) [PMID 26496610]; SOX2 (BioGRID) [PMID 34732716]; SPDL1 (BioGRID) [PMID 30258100]; SPRED1 (IntAct) [PMID 32814053]; SURF6 (BioGRID) [PMID 33961781]; SYNCRIP (BioGRID) [PMID 29395067]; TGOLN2 (BioGRID) [PMID 35696571]; TIMM13 (IntAct/BioGRID) [PMID 26496610]; TOMM40 (BioGRID) [PMID 31536960]; TOMM5 (BioGRID) [PMID 31536960]; TRIM67 (BioGRID) [PMID 36215168]; VDAC3 (BioGRID) [PMID 31536960]; VIM (IntAct) [PMID 32814053]; VIRMA (BioGRID) [PMID 29507755]; WFS1 (IntAct) [PMID 32814053]; XPC (BioGRID) [PMID 22939629]; ZBTB47 (BioGRID) [PMID 33961781]; ZDHHC17 (IntAct/BioGRID) [PMID 24705354]; ZNF467 (BioGRID) [PMID 33961781].
TUT7 interacts with ZNF48 (BioGRID) [PMID 33961781]; ZNF512 (IntAct/BioGRID) [PMID 28514442, 33961781]; ZNF653 (BioGRID) [PMID 33961781]; ZNF668 (BioGRID) [PMID 33961781]; ZRANB1 (BioGRID) [PMID 35944360].